# immunodeficiency 128

Organism: Saccharomyces cerevisiae S288C
Source: Alliance of Genome Resources disease annotations
Evidence codes: IEA electronic annotation

A T cell, B cell, and NK cell deficiency that is characterized by the onset of recurrent bacterial and viral infections in the first year of life and that has material basis in homozygous mutation in the COPG1 gene on chromosome 3q21.

Associated genes (1):
- SEC21 (coatomer subunit gamma): implicated via orthology, IEA based on COPG1 (Hsa)

Identifier: DOID:0061093
Synonyms: IMD128
Parent terms: is a autosomal recessive disease; is a T cell, B cell, and NK cell deficiency
